Disease: monoclonal gammopathy of uncertain significance
Species: Caenorhabditis elegans
Database: Alliance of Genome Resources disease annotations
Description: A blood protein disease that is characterized by the presence of an abnormal protein called monoclonal protein in the blood.
Identifier: DOID:7442
Synonyms: benign monoclonal gammopathies; benign monoclonal gammopathy; MGUS; monoclonal gammopathy of undetermined significance
Parent terms: is a plasma cell neoplasm; is a Paraproteinemias; is a Hypergammaglobulinemia
Evidence codes: IEA electronic annotation

Associated genes (1):
- F35A5.1 (Titin-like): implicated via orthology, IEA based on NEFH (Hsa)
